adult olfactory receptor neuron Or98a
Drosophila melanogaster, FlyBase phenotype annotations (phenotypic class, or the anatomical structure affected)

Adult olfactory receptor neuron (ORN) that expresses Or98a (Benton et al., 2025). Its dendrite transduces signals from antennal basiconic sensillum ab7 and it responds to esters, alcohols and ketones (Benton et al., 2025). Its axon innervates antennal lobe glomerulus VM5v, bilaterally (Benton et al., 2025). It develops from an Nab precursor (Benton et al., 2025). There are approximately 9-12 of these cells on each side (Grabe et al., 2016; Benton et al., 2025).

Identifier: FBbt:00067062
Synonyms: adult ORN Or98a; odorant receptor neuron Or98a; ORN (Or98a); ORN ab7A; ORN_VM5v
Parent terms: is a antennal olfactory receptor neuron of basiconic sensillum; is a bilateral antennal lobe receptor neuron

Genes whose perturbation gives this phenotype (1):
- ham (hamlet): ham<1> (somatic clone) PMID:22197833
